microRNA set: NONHSAG053715
Species: Homo sapiens
Database: miEAA, NPInter mature

microRNAs (5):
- hsa-miR-296-3p
- hsa-miR-328-3p
- hsa-miR-331-3p
- hsa-miR-760
- hsa-miR-874-3p
